# Microglossia

Organism: Homo sapiens
Source: Enrichr library GeDiPNet 2023
Set type: genes associated with a disease
Resource: http://gedipnet.bicnirrh.res.in/

Genes (17):
- CHN1 (chimerin 1)
- PLCB4 (phospholipase C beta 4)
- EDN1 (endothelin 1)
- TRIM37 (tripartite motif containing 37)
- RBBP8 (RB binding protein 8, endonuclease)
- COL7A1 (collagen type VII alpha 1 chain)
- LMNB2 (lamin B2)
- PRRX1 (paired related homeobox 1)
- PTDSS1 (phosphatidylserine synthase 1)
- DHCR7 (7-dehydrocholesterol reductase)
- MYMK (myomaker, myoblast fusion factor)
- TBX15 (T-box transcription factor 15)
- GLI3 (GLI family zinc finger 3)
- ECM1 (extracellular matrix protein 1)
- WFS1 (wolframin ER transmembrane glycoprotein)
- GNAI3 (G protein subunit alpha i3)
- OTX2 (orthodenticle homeobox 2)
